Compound: GSK2163632A
Species: Homo sapiens
Database: Probes & Drugs

Targets (14):
- FES (FES proto-oncogene, tyrosine kinase): inhibitor; biochemical pActivity 6.67
- FER (FER tyrosine kinase): inhibitor; biochemical pActivity 7.08
- IGF1R (insulin like growth factor 1 receptor): inhibitor; biochemical pActivity 7.66
- INSR (insulin receptor): inhibitor; biochemical pActivity 8.21
- CLK4 (CDC like kinase 4): inhibitor; biochemical pActivity 5.93
- GRK1 (G protein-coupled receptor kinase 1): biochemical pActivity 6.89
- GRK2 (G protein-coupled receptor kinase 2): biochemical pActivity 4.7
- CSNK2A1 (casein kinase 2 alpha 1): inhibitor; biochemical pActivity 5.71
- PIM1 (Pim-1 proto-oncogene, serine/threonine kinase): inhibitor; biochemical pActivity 6.19
- PIM2 (Pim-2 proto-oncogene, serine/threonine kinase): inhibitor; biochemical pActivity 5.72
- CSNK2A3 (casein kinase 2 alpha 3): inhibitor; biochemical pActivity 5.71
- TNK1 (tyrosine kinase non receptor 1): inhibitor; biochemical pActivity 6.22
- GRK6 (G protein-coupled receptor kinase 6): inhibitor; biochemical pActivity 5.69
- GRK5 (G protein-coupled receptor kinase 5): biochemical pActivity 5.5
